clomipramine
Homo sapiens, DSigDB

Evidence: PubChem bioassay activity

Targets (8):
- TP53 (tumor protein p53): Potency 19.9526 uM
- NR1H4 (nuclear receptor subfamily 1 group H member 4)
- DRD1 (dopamine receptor D1): Potency 2.5119 uM
- PPARD (peroxisome proliferator activated receptor delta): Potency 29.847 uM
- CYP2D6 (cytochrome P450 family 2 subfamily D member 6 (gene/pseudogene)): Potency 1.9953 uM; Potency 6.3096 uM
- PPARG (peroxisome proliferator activated receptor gamma): Potency 11.8823 uM
- CYP1A2 (cytochrome P450 family 1 subfamily A member 2)
- TDP1 (tyrosyl-DNA phosphodiesterase 1): Potency 16.7889 uM; Potency 23.715 uM; Potency 26.6086 uM
